Disease: CHIME syndrome
Species: Danio rerio
Database: Alliance of Genome Resources disease annotations
Description: A syndrome characterized by colobomas, congenital heart defects, migratory ichthyosiform dermatosis, intellectual disability, and ear anomalies that has material basis in homozygous or compound heterozygous mutation in the PIGL gene on chromosome 17p11.2.
Identifier: DOID:0112152
Synonyms: CHIME; coloboma, congenital heart disease, ichthyosiform dermatosis, impaired intellectual development, and ear anomalies syndrome; coloboma, congenital heart disease, ichthyosiform dermatosis, intellectual disability, and ear anomalies (CHIME) syndrome; coloboma-congenital heart disease-ichthyosiform dermatosis-intellectual disability-ear anomalies syndrome; coloboma, congenital heart disease, ichthyosiform dermatosis, mental retardation, and ear anomalies syndrome; congenital disorder of glycosylation due to PIGL deficiency
Parent terms: is a autosomal recessive disease; is a intellectual disability; is a coloboma; is a congenital heart disease; is a ichthyosis; is a Neurocutaneous Syndromes; is a Conductive Hearing Loss
Evidence codes: IEA electronic annotation

Associated genes (1):
- pigl (phosphatidylinositol glycan anchor biosynthesis, class L): implicated via orthology, IEA based on PIGL (Hsa)
